Organism: Caenorhabditis elegans
Source: WormEnrichr library GO Molecular Function AutoRIF
Set type: genes linked to the term through PubMed papers that mention both

Genes (12):
- atf-7 (Transcription factor atf-7)
- djr-1.1 (Glutathione-independent glyoxalase DJR-1.1)
- efk-1 (Eukaryotic elongation factor 2 kinase)
- let-60 (Ras protein let-60)
- lin-45 (Raf homolog serine/threonine-protein kinase)
- lrk-1 (Leucine-rich repeat serine/threonine-protein kinase 1)
- nsy-1 (Mitogen-activated protein kinase kinase kinase nsy-1;mitogen-activated protein kinase kinase kinase)
- pkc-3 (Protein kinase C-like 3)
- rheb-1 (GTP-binding protein Rheb homolog 1)
- sek-1 (Dual specificity mitogen-activated protein kinase kinase sek-1)
- sir-2.1 (NAD-dependent protein deacetylase sir-2.1)
- skn-1 (BZIP domain-containing protein;Protein skinhead-1)

Gene set: protein kinase inhibitor activity (GO:0004860)
